Gene set: centrin
Organism: Homo sapiens
Source: Harmonizome dataset GeneRIF Biological Term Annotations
Set type: biological term
Association: gene-biological term associations from literature-supported statements describing functions of genes
Measurement: association by literature curation

Genes (7):
- AURKA (aurora kinase A)
- CCP110 (centriolar coiled-coil protein 110)
- CDC25B (cell division cycle 25B)
- CETN1 (centrin 1)
- CETN2 (centrin 2)
- POC5 (POC5 centriolar protein)
- XPC (XPC complex subunit, DNA damage recognition and repair factor)
